Organism: Canis lupus familiaris
Source: Gene Ontology annotations
Aspect: biological process
Evidence codes: IEA electronic annotation

Genes annotated directly (2):
- JAM2 (junctional adhesion molecule 2): involved in, IEA
- MADCAM1 (mucosal vascular addressin cell adhesion molecule 1): involved in, IEA

Further genes annotated to more specific terms (18):
- ABL1 (ABL proto-oncogene 1, non-receptor tyrosine kinase)
- ADAM10 (ADAM metallopeptidase domain 10)
- AIF1 (allograft inflammatory factor 1)
- ASCL2 (achaete-scute family bHLH transcription factor 2)
- CCL3 (chemokine (C-C motif) ligand 3)
- CCR2 (C-C motif chemokine receptor 2)
- CXCL13 (C-X-C motif chemokine ligand 13)
- DOCK8 (dedicator of cytokinesis 8)
- FADD (Fas associated via death domain)
- OXSR1 (oxidative stress responsive kinase 1)
- P4HB (prolyl 4-hydroxylase subunit beta)
- PTK2B (protein tyrosine kinase 2 beta)
- PYCARD (PYD and CARD domain containing)
- RHOA (ras homolog family member A)
- STK39 (serine/threonine kinase 39)
- TNFRSF14 (TNF receptor superfamily member 14)
- WNK1 (WNK lysine deficient protein kinase 1)
- WNT5A (Wnt family member 5A)

GO term: positive regulation of lymphocyte migration
Any process that activates or increases the frequency, rate or extent of lymphocyte migration.
Identifier: GO:2000403
Parent terms: is a positive regulation of mononuclear cell migration; is a regulation of lymphocyte migration
Regulates: positively regulates lymphocyte migration
Child terms with annotated genes: positive regulation of lymphocyte chemotaxis (9); positive regulation of T cell migration (16)
